Organism: Homo sapiens
Source: Harmonizome dataset GeneRIF Biological Term Annotations
Set type: biological term
Association: gene-biological term associations from literature-supported statements describing functions of genes
Measurement: association by literature curation

Genes (108):
SULT1A3, GHRL, MIR223, UGT1A1, APLN, STAT3, SSTR2, DUSP1, LMO3, FYN, CYP19A1, CRH, MAPK14, RGS2, TGFB1, BCL2L1, MIR15A, TGFBR3, GLCCI1, TCF7L2, CYP4A11, SMAD2, AKAP13, AKR1C2, HSD11B1,
ZAP70, SFTPB, TGFB3, LTB4R, SOCS3, TNF, MIR16-1, LEP, IL1B, H6PD, NR3C1, BMAL1, TXNIP, SP1, IL4, IGF1, HSD11B2, FKBP5, DRD2, SCNN1A, GSK3B, PAPPA, CCL26, TSC22D3, S100A11,
ACVR1, ADIPOQ, CDCA7L, NOS3, SAA2, ABCB1, CAV1, ABCC2, SMAD3, THBS1, SYK, SGK1, ANGPTL4, LCK, ITGA5, HPGD, GLUL, IL10, IL13, CLOCK, IPO13, CREBBP, TGFBR1, TLR2, FPR2,
OCLN, PPARG, MIR221, CYP3A4, PPBP, HAL, NLRP3, BCL2L11, CXCL8, INS, MAPK1, PRKCB, MAOA, NCOA2, PTEN, IL6, CYP3A5, CYP17A1, SRD5A1, ANXA1, MIR128-2, SLA, TGFB2, NFKB1, CREB1,
SMAD1, PSMD7, PFKFB2, SAA1, CYP27A1, CYP3A7, SLC9A3, CEBPB

Gene list: glucocorticoids
